Set: fbl
Species: Homo sapiens
Database: Harmonizome dataset GeneRIF Biological Term Annotations
Description: fibrillarin. This gene product is a component of a nucleolar small nuclear ribonucleoprotein (snRNP) particle thought to participate in the first step in processing preribosomal RNA. It is associated with the U3, U8, and U13 small nuclear RNAs and is located in the dense fibrillar component (DFC) of the nucleolus. The encoded protein contains an N-terminal repetitive domain that is rich in glycine and arginine residues, like fibrillarins in other species. Its central region resembles an RNA-binding domain and contains an RNP consensus sequence. Antisera from approximately 8% of humans with the autoimmune disease scleroderma recognize fibrillarin. [provided by RefSeq, Jul 2008] (NCBI Entrez Gene Database, 2091)
Set type: biological term
Association: gene-biological term associations from literature-supported statements describing functions of genes
Measurement: association by literature curation

Genes (5):
- APOE (apolipoprotein E)
- C1QBP (complement C1q binding protein)
- FBL (fibrillarin rRNA 2'-O-methyltransferase)
- RRP1 (ribosomal RNA processing 1)
- TP53 (tumor protein p53)
